GO term: positive regulation of humoral immune response
Species: Sus scrofa
Database: Gene Ontology annotations
Description: Any process that activates or increases the frequency, rate, or extent of a humoral immune response.
Identifier: GO:0002922
Synonyms: up regulation of humoral immune response; up-regulation of humoral immune response; upregulation of humoral immune response
Parent terms: is a regulation of humoral immune response; is a positive regulation of immune response
Regulates: positively regulates humoral immune response
Child terms with annotated genes: positive regulation of antimicrobial humoral response (2); positive regulation of humoral immune response mediated by circulating immunoglobulin (1); positive regulation of complement activation (4)
Aspect: biological process
Evidence codes: IEA electronic annotation; ISS sequence or structural similarity

Genes annotated directly (2):
- ZP3 (zona pellucida glycoprotein 3): involved in, ISS
- ZP4 (zona pellucida glycoprotein 4): involved in, IEA

Further genes annotated to more specific terms (6):
TREM2 PHB1 C3 CFP IL17F ACOD1
